Regulator: Brpf1 (bromodomain and PHD finger containing, 1)
Species: Mus musculus
Database: RegNetwork

Targets (2):
- Pcbd1 (pterin 4 alpha carbinolamine dehydratase/dimerization cofactor of hepatocyte nuclear factor 1 alpha (TCF1) 1)
- Rela (Rela proto-oncogene, NFKB subunit)
